Organism: Homo sapiens
Source: DGIdb

Targets (67):
- ADRA1A (adrenoceptor alpha 1A): TdgClinicalTrial
- ADRA1B (adrenoceptor alpha 1B): TEND, TdgClinicalTrial
- ADRA2A (adrenoceptor alpha 2A): TdgClinicalTrial
- ADRA2B (adrenoceptor alpha 2B): TdgClinicalTrial
- ADRA2C (adrenoceptor alpha 2C): TdgClinicalTrial
- ADRB3 (adrenoceptor beta 3): PharmGKB
- AHR (aryl hydrocarbon receptor): PharmGKB
- ATP1A2 (ATPase Na+/K+ transporting subunit alpha 2): PharmGKB
- BDNF (brain derived neurotrophic factor): PharmGKB
- CCKBR (cholecystokinin B receptor): PharmGKB
- CHAT (choline O-acetyltransferase): PharmGKB
- CHRM1 (cholinergic receptor muscarinic 1): TEND, TdgClinicalTrial
- CHRM2 (cholinergic receptor muscarinic 2): TEND, TdgClinicalTrial
- CHRM3 (cholinergic receptor muscarinic 3): TEND, TdgClinicalTrial
- CHRM4 (cholinergic receptor muscarinic 4): TEND, TdgClinicalTrial
- CHRM5 (cholinergic receptor muscarinic 5): TEND, TdgClinicalTrial
- CSMD1 (CUB and Sushi multiple domains 1): PharmGKB
- CYP1A1 (cytochrome P450 family 1 subfamily A member 1): PharmGKB
- DRD1 (dopamine receptor D1): TEND, TdgClinicalTrial
- DRD2 (dopamine receptor D2): inhibitor; ChEMBL, GuideToPharmacology, TEND, TTD, TdgClinicalTrial
- DRD3 (dopamine receptor D3): inhibitor; ChEMBL, TEND, TdgClinicalTrial
- DRD4 (dopamine receptor D4): inhibitor; ChEMBL, TEND, TdgClinicalTrial
- DRD5 (dopamine receptor D5): TdgClinicalTrial
- EIF2AK4 (eukaryotic translation initiation factor 2 alpha kinase 4): PharmGKB
- EPM2A (EPM2A glucan phosphatase, laforin): PharmGKB
- FAAH (fatty acid amide hydrolase): PharmGKB
- FMO1 (flavin containing dimethylaniline monoxygenase 1): PharmGKB
- FMO3 (flavin containing dimethylaniline monoxygenase 3): PharmGKB
- GAA (alpha glucosidase): DTC
- GCG (glucagon): PharmGKB
- GFER (growth factor, augmenter of liver regeneration): DTC
- GIPR (gastric inhibitory polypeptide receptor): PharmGKB
- GLP1R (glucagon like peptide 1 receptor): PharmGKB
- GNB3 (G protein subunit beta 3): PharmGKB
- GSTM3 (glutathione S-transferase mu 3): PharmGKB
- GSTP1 (glutathione S-transferase pi 1): PharmGKB
- HRH1 (histamine receptor H1): inhibitor; GuideToPharmacology, TEND, TdgClinicalTrial
- HTR1A (5-hydroxytryptamine receptor 1A): agonist; GuideToPharmacology, PharmGKB, TdgClinicalTrial
- HTR1B (5-hydroxytryptamine receptor 1B): agonist; GuideToPharmacology, TdgClinicalTrial
- HTR1D (5-hydroxytryptamine receptor 1D): agonist; GuideToPharmacology, TdgClinicalTrial
- HTR1E (5-hydroxytryptamine receptor 1E): agonist; GuideToPharmacology, TdgClinicalTrial
- HTR1F (5-hydroxytryptamine receptor 1F): agonist; GuideToPharmacology
- HTR2A (5-hydroxytryptamine receptor 2A): inhibitor; ChEMBL, GuideToPharmacology, TEND, TdgClinicalTrial
- HTR2C (5-hydroxytryptamine receptor 2C): inhibitor; ChEMBL, GuideToPharmacology, TEND, TdgClinicalTrial
- HTR3A (5-hydroxytryptamine receptor 3A): TdgClinicalTrial
- HTR6 (5-hydroxytryptamine receptor 6): inhibitor; GuideToPharmacology, TdgClinicalTrial
- HTR7 (5-hydroxytryptamine receptor 7): inhibitor; GuideToPharmacology, TdgClinicalTrial
- IL1A (interleukin 1 alpha): PharmGKB
- MC4R (melanocortin 4 receptor): PharmGKB
- MIR1264 (microRNA 1264): PharmGKB
- MIR1912 (microRNA 1912): PharmGKB
- MTHFR (methylenetetrahydrofolate reductase): PharmGKB
- PLAGL1 (PLAG1 like zinc finger 1): PharmGKB
- PPARG (peroxisome proliferator activated receptor gamma): PharmGKB
- PRKAA2 (protein kinase AMP-activated catalytic subunit alpha 2): PharmGKB
- PRKAB2 (protein kinase AMP-activated non-catalytic subunit beta 2): PharmGKB
- PTPRN2 (protein tyrosine phosphatase receptor type N2): PharmGKB
- RABEP1 (rabaptin, RAB GTPase binding effector protein 1): PharmGKB
- RGS4 (regulator of G protein signaling 4): PharmGKB
- SH2B1 (SH2B adaptor protein 1): PharmGKB
- SLC1A1 (solute carrier family 1 member 1): PharmGKB
- SLC22A1 (solute carrier family 22 member 1): PharmGKB
- SLC26A9 (solute carrier family 26 member 9): PharmGKB
- SPOPL (speckle type BTB/POZ protein like): PharmGKB
- TBC1D1 (TBC1 domain family member 1): PharmGKB
- TPMT (thiopurine S-methyltransferase): PharmGKB
- UGT2B10 (UDP glucuronosyltransferase family 2 member B10): PharmGKB

Compound: OLANZAPINE
